Organism: Homo sapiens
Source: Enrichr library BioPlex 2017
Set type: proteins that physically interact with the named protein or belong to its complex
Resource: http://bioplex.hms.harvard.edu/

Genes (23):
CCDC93 COMMD5 ACOT9 CCDC22 COMMD6 COMMD9 COMMD4 COMMD1 COMMD8 COMMD7 TP53RK COMMD3 COMMD2 TRIM13 HIKESHI TRAF7 TPRKB FKBP15 VPS35L DYNLT2B VPS29 DENND10 VPS26C

Set: COMMD10
